Disease: syndromic microphthalmia 16
Species: Xenopus laevis
Database: Alliance of Genome Resources disease annotations
Description: An isolated microphthalmia that is characterized by bilateral severe microphthalmia or anophthalmia with variable presence of midline defects, including cleft lip and palate, absence of frontal and/or sphenoidal sinuses, and absent pituitary gland and that has material basis in compound heterozygous mutation in the RAX gene on chromosome 18q21.
Identifier: DOID:0060842
Synonyms: isolated microphthalmia 3; MCOP3; RAX-related condition
Parent terms: is a autosomal recessive disease; is a syndromic microphthalmia; is a isolated microphthalmia
Evidence codes: IEA electronic annotation

Associated genes (2):
- rax.L (retina and anterior neural fold homeobox L homeolog): implicated via orthology, IEA based on RAX (Hsa)
- rax.S (retina and anterior neural fold homeobox S homeolog): implicated via orthology, IEA based on RAX (Hsa)
